# primary autosomal recessive microcephaly 21

Organism: Rattus norvegicus
Source: Rat Genome Database disease ontology annotations
Evidence codes: ISO sequence orthology

A primary autosomal recessive microcephaly that has material basis in homozygous mutation in the NCAPD2 gene on chromosome 12p13.

Genes annotated directly (1):
- Ncapd2 (non-SMC condensin I complex, subunit D2): ISO from OMIM; ISO from ClinVar PMID:25741868

Identifier: DOID:0051032
Synonyms: MCPH21
Parent terms: is a autosomal recessive primary microcephaly
